Set: atherosclerosis
Species: Homo sapiens
Database: Harmonizome dataset DISEASES Experimental Gene-Disease Association Evidence Scores
Set type: disease
Association: gene-disease associations by integrating evidence from experimental studies
Measurement: genetic association by data aggregation from genome-wide association and other genetic association studies

Genes (59):
- FGG (fibrinogen gamma chain)
- FGA (fibrinogen alpha chain)
- SELP (selectin P)
- APOC1 (apolipoprotein C1)
- ABO (ABO, alpha 1-3-N-acetylgalactosaminyltransferase and alpha 1-3-galactosyltransferase)
- FGB (fibrinogen beta chain)
- KCNV2 (potassium voltage-gated channel modifier subfamily V member 2)
- PLRG1 (pleiotropic regulator 1)
- MTHFR (methylenetetrahydrofolate reductase)
- MMP3 (matrix metallopeptidase 3)
- PLA2G7 (phospholipase A2 group VII)
- ICAM1 (intercellular adhesion molecule 1)
- ZFPM2 (zinc finger protein, FOG family member 2)
- PHACTR1 (phosphatase and actin regulator 1)
- PDGFD (platelet derived growth factor D)
- CELSR2 (cadherin EGF LAG seven-pass G-type receptor 2)
- PLG (plasminogen)
- LPA (lipoprotein(a))
- PSRC1 (proline and serine rich coiled-coil 1)
- CARINH (colitis associated IRF1 antisense regulator of intestinal homeostasis)
- DCHS2 (dachsous cadherin-related 2)
- MS4A4E (membrane spanning 4-domains A4E)
- IL6R (interleukin 6 receptor)
- LDLR (low density lipoprotein receptor)
- CD300LF (CD300 molecule like family member f)
- RAB37 (RAB37, member RAS oncogene family)
- CBS (cystathionine beta-synthase)
- PCCB (propionyl-CoA carboxylase subunit beta)
- VMP1 (vacuole membrane protein 1)
- SLC22A3 (solute carrier family 22 member 3)
- CPS1 (carbamoyl-phosphate synthase 1)
- SCARB1 (scavenger receptor class B member 1)
- NLRP3 (NLR family pyrin domain containing 3)
- CETP (cholesteryl ester transfer protein)
- ZPR1 (ZPR1 zinc finger)
- LPAL2 (lipoprotein(a) like 2 (pseudogene))
- COL4A1 (collagen type IV alpha 1 chain)
- APOB (apolipoprotein B)
- SLC24A3 (solute carrier family 24 member 3)
- RAPH1 (Ras association (RalGDS/AF-6) and pleckstrin homology domains 1)
- ABI2 (abl interactor 2)
- COL4A2 (collagen type IV alpha 2 chain)
- BARHL2 (BarH like homeobox 2)
- SLC22A4 (solute carrier family 22 member 4)
- AP3B2 (adaptor related protein complex 3 subunit beta 2)
- WDFY4 (WDFY family member 4)
- NOX5 (NADPH oxidase 5)
- PCSK2 (proprotein convertase subtilisin/kexin type 2)
- RNF213 (ring finger protein 213)
- LPAR3 (lysophosphatidic acid receptor 3)
- CDK14 (cyclin dependent kinase 14)
- SHLD1 (shieldin complex subunit 1)
- RNF157 (ring finger protein 157)
- GCKR (glucokinase regulator)
- DNAH5 (dynein axonemal heavy chain 5)
- NUMB (NUMB endocytic adaptor protein)
- UTP20 (UTP20 small subunit processome component)
- ADAMTS7 (ADAM metallopeptidase with thrombospondin type 1 motif 7)
- PPARGC1A (PPARG coactivator 1 alpha)
